GO term: aromatic amino acid metabolic process
Species: Rattus norvegicus
Database: Gene Ontology annotations
Description: The chemical reactions and pathways involving aromatic amino acid family, amino acids with aromatic ring (phenylalanine, tyrosine, tryptophan).
Identifier: GO:0009072
Synonyms: aromatic amino acid family metabolic process; aromatic amino acid family metabolism
Parent terms: is a amino acid metabolic process; is a carboxylic acid metabolic process
Child terms with annotated genes: aromatic amino acid biosynthetic process (3); aromatic amino acid catabolic process (21); 'de novo' NAD+ biosynthetic process from L-tryptophan (9)
Aspect: biological process
Evidence codes: IEA electronic annotation; ISO sequence orthology

Genes annotated directly (1):
- Il4i1 (interleukin 4 induced 1): acts upstream of or within, ISO | involved in, IEA

Genes annotated directly: involved in, IEA (12):
4930438A08Rikl, Fah, Gstz1, Hpd, Hpdl, Lao1, Pah, Pcbd1, Tat, Th, Tph1, Tph2

Further genes annotated to more specific terms (18):
- Pcbd2 (pterin-4 alpha-carbinolamine dehydratase 2)
- Afmid (arylformamidase)
- Acmsd (aminocarboxymuconate semialdehyde decarboxylase)
- Nadsyn1 (NAD synthetase 1)
- Uroc1 (urocanate hydratase 1)
- Hdc (histidine decarboxylase)
- Amdhd1 (amidohydrolase domain containing 1)
- Hal (histidine ammonia lyase)
- Kyat3 (kynurenine aminotransferase 3)
- Ido2 (indoleamine 2,3-dioxygenase 2)
- Tdo2 (tryptophan 2,3-dioxygenase)
- Hgd (homogentisate 1, 2-dioxygenase)
- Ido1 (indoleamine 2,3-dioxygenase 1)
- Kmo (kynurenine 3-monooxygenase)
- Nmnat2 (nicotinamide nucleotide adenylyltransferase 2)
- Kynu (kynureninase)
- Haao (3-hydroxyanthranilate 3,4-dioxygenase)
- Qprt (quinolinate phosphoribosyltransferase)
